Gene set: GOBP_ACTIN_FILAMENT_BASED_PROCESS
Species: Homo sapiens
Database: MSigDB 2026.2.Hs, GO biological process
Description: actin filament-based process
Exact source: GO:0030029

Members (807):
SPECC1, TWF2, ARFIP2, WASHC1, GJA5, GHSR, LMOD1, SEMA5A, MYOM1, GIPC1, TRPV4, INPPL1, EZR, SORBS3, CELSR1, MICAL1, MYH1, TNIK, ACTN1, CALD1, CXCL1, PRKN, SMIM22, TLE6, TGFBR1,
TMSB4Y, FGD1, PRKD1, KANK4, RHOB, ACTN4, ABITRAM, TRIP10, CAP2, SPTBN2, SCN2A, MYH7, PDGFRA, SHROOM3, LATS1, MYO1A, ANLN, ARHGEF10L, ACTR2, PLS1, KCNH2, ROCK1, INSRR, BIN1, TNNC1,
SYNPO2, HSP90B1, SWAP70, GPD1L, MIR20A, SFRP1, WASHC5, ADPRHL1, MIR448, RGCC, TTN, ARFGEF1, ARHGAP12, ACAP2, MIR143, CCDC88C, PAK2, CAPZA3, CLDN3, KCNJ3, NF2, ACTA1, KLHL17, TAGLN2, ESPNL,
PHACTR4, SH3BP4, PARVA, TMOD3, HMCN1, MYO1H, SHROOM4, FGD2, MICAL2, PLEK, BAIAP2, SPTBN4, MICALL1, TNNT3, CNN3, EHBP1, SRGAP2, TPM2, MYO1D, MICALL2, WDR1, PDLIM5, BCAR1, MICAL3, TACSTD2,
FARP2, FSCN1, KCNE4, AKAP13, RAC2, ALDOA, KCNE3, GMFG, DLC1, MYO5C, DVL2, SSH3, CATIP, AMOTL1, SRI, SYNE2, SH3GL2, ROCK2, AMOT, EDN1, ATP1A2, FGD5, CDC42BPG, ATP1A1, SUMO1,
SHROOM1, SYNPO2L, ACTG1, FGF10, BAG4, RHPN2P1, RASA1, CNN2, LIMA1, NEDD9, ACTN2, RHOH, RND3, ARHGAP26, KLHL41, USH1C, TACR1, ECT2, TRPM4, PPP1R9B, SRF, TPM3, PDLIM3, PDE4B, FNBP1L,
GAS2L2, PDGFA, MLST8, VASP, NPHP1, RND1, DPYSL3, C15orf62, ACTBL2, RDX, SDCBP, RHOF, ARHGEF26, SRC, STC1, MYLK2, CAMK2D, ERMN, DBN1, CCL26, WASH3P, PXN, DOCK2, POTEF, EVL,
ARHGAP18, RHOBTB2, CCL11, RNF207, NEURL2, SCN8A, TMSB15B, LIMK1, RFLNA, TSC1, ATP2A1, MSRB2, MYO1G, PDLIM7, FARP1, RHOU, CASQ1, CAPZB, EHBP1L1, ELMO2, ACAP3, ACAP1, ARHGAP17, WNT4, FSCN3,
ARAP2, MIR133A1, MNMIP1, RAP1GDS1, DTNBP1, SIX4, OOEP, KPTN, TMOD1, ITGB5, MIR145, ITGB3, MYBPH, RFLNB, AKAP9, GAS2, CYFIP1, POF1B, PIK3R1, EPB41L4B, MISP, NEBL, CLASP1, TPM1, TLN2,
CXCL12, SNX9, SORBS1, CAPN10, PKP3, TLN1, SLIT2, XIRP2, KCND3, PLA2G1B, SCN4B, KASH5, OBSL1, ARHGEF12, RACGAP1, S1PR1, MSRB1, RND2, EPB41L2, SPTAN1, NCKAP1L, F11R, RAB13, NCKAP1, SLC9A1,
LMOD3, ARHGEF2, PRKCE, THSD7B, SELE, FCHSD1, F2RL1, WASF3, PTK7, GRB2, STARD8, POTEE, MIR214, EFHD2, MYPN, EFNA5, SSH1, SCN2B, ARPC4, CD2AP, FMNL2, LDB3, KRT19, GJC1, WHAMM,
ZBED3, PALLD, ELMO1, SMTNL2, MIR138-1, HIP1R, SRCIN1, CACNB2, KCNE1, SDC4, GATA4, MYO1B, SETD3, PDE4D, PDLIM4, ARPIN, TMOD4, GRHL3, COBL, MYH6, SCN10A, MYOM3, ARHGEF11, LLGL2, ILK,
HCLS1, RHOG, TGFB3, MYL2, FAM171A1, CFL2, PHACTR3, SCN1B, DSG2, MYL6B, DAPK3, MYL6, SPECC1L, MYH3, SYDE1, CDC42, SIPA1L1, DSTN, BRSK2, MARCKSL1, RYR2, ABI2, RAPGEF3, ARAP1, DSC2,
LPAR1, PDLIM2, MTSS1, TMSB4X, DSP, CNP, WASHC3, ASB2, PGM5, RHOA, SCN3B, APOA1, PRICKLE4, FGD4, KCNJ2, ASAP3, CYTH2, THSD7A, PLEKHG2, LIMCH1, CDC42EP5, CORO1A, KANK3, ANXA1, SCN4A,
AP1AR, DIAPH2, MYOC, AQP1, ARHGAP44, TNXB, EPB41, PPFIA1, FLNB, MYBPC1, SHTN1, EPB41L1, FGD6, PHLDB2, ARPC5, PDLIM1, GSN, ACTR3B, NOS1, FGD3, LIMS1, LMOD2, TPM4, INF2, MIR21,
LCP1, TAOK2, RHOJ, FOXJ1, BRK1, GAS2L3, ADD3, ATXN3, RHOBTB1, CAPN3, MYO19, RAB40B, CASQ2, MYOZ1, RUFY3, MYL11, IQGAP3, VIL1, MYO1E, PROX1, DBNL, MYADM, CNN1, OPHN1, CSRP3,
KHDC3L, ACTR3C, KLHL1, MYH14, CAV3, CRK, CAP1, PDPN, ACTB, ABL1, POTEJ, TESK1, MYO3A, POTEKP, ATP2A2, FLNC, IQGAP1, CLDN19, RHOD, SSH2, MYO7B, ABL2, ZYX, MYBPC2, MYOM2,
NAA20, EPB41L5, CDC42EP3, RHOC, ARHGAP25, SH3BP1, CLRN1, CCDC88A, CDK10, TJP1, ARHGAP28, KCNA5, CTTN, ARHGAP36, CXADR, SCN7A, ARHGAP35, FZD10, TRIOBP, ARHGEF18, ARPC3, ITGB1BP1, MAD2L2, ACTL8, FHOD3,
S100A10, FGF13, TGFB2, NGEF, PIP5K1C, ARHGEF16, SHANK3, PRKCD, SCIN, EPHA3, ADD2, COTL1, MKLN1, NCK1, CFLAR, POTEI, TAOK1, RAC1, FLII, PFN1, MYH11, SMTNL1, LIMK2, NRAP, WIPF1,
ALMS1, OR2A4, MIR1-1, FER, ANG, ABI1, RICTOR, DIXDC1, BLOC1S6, CCN2, EEF1A1, BAIAP2L1, ANK2, NOS1AP, CCR7, TMSB15A, KCNJ8, SPTA1, KIT, NPHS2, DVL3, BCAS3, MYO18A, MYO9B, DAAM1,
MYH8, PFN2, SCN11A, ARRB1, PEAK3, CYRIB, FGF7, CDK5R1, DNM2, VPS4A, NLRP5, WASL, OAZ3, FSCN2, PLEKHH2, FMNL1, NUAK2, ARPC5L, STARD13, CORO7, CD47, ANTXR1, DIAPH1, KCNE2, TMSB10,
CACNA2D1, CIT, CAPZA1, CACNA1D, ADRB2, CRACD, WAS, FGF12, MYH4, TAGLN3, EPDR1, SPTBN1, TNNT1, CORO6, CAPG, NAA80, RHOV, SUN2, LIX1, ABRA, FHOD1, SYNPO, LUZP1, MRAS, AIF1,
PARVG, MIR335, KCTD13, RAP2A, ACTC1, ARF6, SVIL, MAGEL2, MYH10, QKI, MYH9, CX3CL1, HRAS, GBA2, AVIL, PYCARD, ARHGAP40, MYBPC3, ODAM, MYO5B, SCN3A, PIP5K1A, DAAM2, GJA1, KCNJ5,
PCLO, KANK1, KRT8, PARVB, CACNA1G, DLG1, PDCL3, CSF3, SLC4A2, JAK2, CTNNA3, CAV1, MYOZ2, WASH6P, TRPM2, CSRP1, WASHC2A, SPTBN5, CFL1, PACSIN2, CUL3, CDC42EP1, LIX1L, AMOTL2, VILL,
CSF1R, ATP2C1, TESK2, CARMIL3, CARMIL1, SMAD4, CSRP2, PDGFRB, CDC42BPA, ARFIP1, NPHP4, CORO1C, C9orf72, GHRL, CTNNA2, IQGAP2, PHACTR2, CGNL1, ARHGEF17, CORO2A, MYH2, MYOZ3, FHL3, ARPC1A, ESPN,
STAU2, RTKN, CCL21, MTPN, SHANK1, TMEFF2, PLEC, JUP, BMP10, ABI3, BIN3, ADD1, AIF1L, RHOQ, SMTN, ARAP3, ARHGEF15, RAC3, KCNE5, EPS8, PIK3CA, MIR149, PAFAH1B1, LRP1, PLN,
PPP1R9A, SCN9A, TYROBP, SPIRE2, TNNT2, PREX1, FMN1, PTPN1, NF1, INPP5K, NCK2, DMTN, AUTS2, TENM1, PHACTR1, ABRACL, KCNN2, MTOR, CDC42EP2, ADORA1, ARHGAP6, GPM6B, SMAD3, PICK1, CLASP2,
MYO3B, FCHSD2, SNTA1, ARF1, KANK2, PACSIN1, DIAPH3, JMY, CYRIA, SPIRE1, MYO15A, HCN4, PDCD6IP, MYL1, TWF1, PAK1, MYO6, NEDD4L, FMN2, MYO7A, ACTR3, RHPN1, EPHA1, PDPK1, EPB41L3,
BAIAP2L2, PHPT1, ALOX15, PLS3, ENAH, MYO1F, CARMIL2, NRP1, GPR65, MYLK3, LLGL1, ARPC1B, WASHC4, CYFIP2, NEB, CACNA1C, MYH7B, WASF1, PFN3, RALA, RANGRF, AGAP2, ARHGEF5, FHDC1, HRG,
SCN1A, BST2, MIR328, CORO1B, EMP2, CORO2B, RGS4, PDXP, PAWR, CDK5, ALKBH4, MRTFA, CDC42BPB, MARCKS, CCL24, SH3KBP1, TNFAIP1, GAS2L1, PTGER4, DNAI3, TRIM27, MYL9, ADCY10, ADRA2A, CAPZA2,
FERMT2, PTK2B, TTC17, WASF2, BST1, AQP5-AS1, OBSCN, LIMD2, GMFB, FLNA, SERPINF2, HCK, ARHGEF19, ACTA2, XIRP1, MYO1C, PPM1F, KCNC3, S1PR2, FAM107A, TRPV3, PKP2, MINK1, RHPN2, SHROOM2,
WIPF3, ACTN3, MYO5A, KCNQ1, TCAP, SPTB, TMSB15C, SCN5A, TMOD2, HIP1, FMNL3, HAX1, RNH1, FNBP1, TBCK, PAK3, ARPC2, ESAM, DSG3, ELMO3, PPM1E, ANKRD1, TNNI3, ARHGEF10, CDC42EP4,
SAMD14, SH3PXD2B, WASHC2C, TAC1, AQP2, PLEK2, SIGLEC15
